GO term: G-rich strand telomeric DNA binding
Species: Xenopus tropicalis
Database: Gene Ontology annotations
Description: Binding to G-rich, single-stranded, telomere-associated DNA.
Identifier: GO:0098505
Parent terms: is a single-stranded telomeric DNA binding
Aspect: molecular function
Evidence codes: IBA biological aspect of ancestor

Genes annotated directly (2):
- terf2 (telomeric repeat binding factor 2): enables, IBA
- pot1 (protection of telomeres 1): enables, IBA
